GO Biological Process Annotations 2025
Organism: Homo sapiens
Source: Harmonizome
curated annotations of genes with biological processes

pre-B cell allelic exclusion: ATM, RAG1, RAG2
  Expression of a single heavy chain allele during pre-B cell differentiation. (Gene Ontology, GO_0002331)
regulation of basement membrane organization: LAMA1, LAMA2, LAMB1, LAMC1, LMNB2, NID1
RNA-templated transcription: TERT
L-proline transmembrane transport: SLC36A4, SLC38A2, SLC6A20
post-translational protein acetylation: DSCC1, ESCO1, ESCO2
  The addition of an acetyl group to one or more amino acids in a protein, occurring after the protein has been completely translated and released from the ribosome. (Gene Ontology, GO_0034421)
monounsaturated fatty acid catabolic process: GLYATL2
tyrosine transport: SLC3A2, SLC7A5
  The directed movement of tyrosine, 2-amino-3-(4-hydroxyphenyl)propanoic acid, into, out of or within a cell, or between cells, by means of some agent such as a transporter or pore. (Gene Ontology, GO_0015828)
endoplasmic reticulum polarization: SHTN1
glycerol biosynthetic process from pyruvate: PCK1, PCK2
  The chemical reactions and pathways resulting in the formation of glycerol, 1,2,3-propanetriol, from other compounds, including pyruvate. (Gene Ontology, GO_0046327)
vesicle tethering to endoplasmic reticulum: STARD3, STARD3NL
recombinational interstrand cross-link repair: MCM8, MCM9
mast cell chemotaxis: CHGA, CLSTN1, KIT
  The movement of a mast cell in response to an external stimulus. (Gene Ontology, GO_0002551)
cellular response to magnesium ion: ANK3, FBP1, KCNA1, RYR3, SLC41A1, SLFN14
  Any process that results in a change in state or activity of a cell (in terms of movement, secretion, enzyme production, gene expression, etc.) as a result of a magnesium ion stimulus. (Gene Ontology, GO_0071286)
UDP-N-acetylgalactosamine metabolic process: B4GALNT2, CSGALNACT1, EXTL2
  The chemical reactions and pathways involving UDP-N-acetylgalactosamine, a substance composed of N-acetylgalactosamine, a common structural unit of oligosaccharides, in glycosidic linkage with uridine diphosphate. (Gene Ontology, GO_0019276)
cellular response to arsenite ion: DHX36, VCP, ZFAND1
negative regulation of apoptotic cell clearance: CD300LF, HMGB1
  Any process that stops, prevents or reduces the frequency, rate or extent of apoptotic cell clearance. (Gene Ontology, GO_2000426)
negative regulation of androgen biosynthetic process: WNT4
  Any process that stops, prevents, or reduces the frequency, rate or extent of androgen biosynthetic process. (Gene Ontology, GO_2000180)
pyrimidine nucleotide import into mitochondrion: SLC25A33, SLC25A36
positive regulation of long-term synaptic depression: ADCY8, CBLN1, GRID2, KCNB1, LILRB2
regulation of calcium ion binding: PLN, SLN
  Any process that modulates the frequency, rate or extent of calcium ion binding. (Gene Ontology, GO_1901876)
mitochondrial unfolded protein response: ABCB10, HSPD1
nucleotide-excision repair, DNA damage recognition: XPA
  The identification of lesions in DNA, such as pyrimidine-dimers, intrastrand cross-links, and bulky adducts. The wide range of substrate specificity suggests the repair complex recognizes distortions in the DNA helix. (Gene Ontology, GO_0000715)
protein localization to microtubule plus-end: ABL1, GAS2L1, GAS2L2
gamma-delta intraepithelial T cell differentiation: KLRC1
negative regulation of triglyceride biosynthetic process: FBXW7, LOC102724428, SIRT1, TMX1
  Any process that decreases the rate, frequency, or extent of triglyceride biosynthesis. Triglyceride biosynthesis is the collection of chemical reactions and pathways resulting in the formation of triglyceride, any triester of glycerol. (Gene Ontology, GO_0010868)
regulation of integrin biosynthetic process: AREG, NOX1, TGFB2, TMEFF2
  Any process that modulates the frequency, rate or extent of the chemical reactions and pathways resulting in the formation of integrins. (Gene Ontology, GO_0045113)
mitochondrial DNA repair: DNA2, LRIG3, MGME1, PARP1, PRIMPOL
  The process of restoring mitochondrial DNA after damage. (Gene Ontology, GO_0043504)
negative regulation of rRNA processing: KAT2B, NUDT16
  Any process that stops, prevents, or reduces the frequency, rate or extent of rRNA processing. (Gene Ontology, GO_2000233)
short-chain fatty acid biosynthetic process: OXSM, THNSL2
  The chemical reactions and pathways resulting in the formation of fatty acids with a chain length of less than C6. (Gene Ontology, GO_0051790)
regulation of actin filament severing: CSRP3, MYH9
